Gene set: MP_INCREASED_BONE_MARROW_CELL_NUMBER
Species: Mus musculus
Database: MSigDB 2026.2.Mm, Mammalian Phenotype Ontology
Description: increased number of cells that make up the core cavities of bones when compared to the normal state
Exact source: MP:0000321

Members (48):
- Asxl1 (ASXL transcriptional regulator 1)
- Babam1 (BRISC and BRCA1 A complex member 1)
- Ccne1 (cyclin E1)
- Cd47 (CD47 antigen (Rh-related antigen, integrin-associated signal transducer))
- Cdkn2c (cyclin dependent kinase inhibitor 2C)
- Cebpb (CCAAT/enhancer binding protein beta)
- Cebpe (CCAAT/enhancer binding protein epsilon)
- Clspn (claspin)
- Cnn2 (calponin 2)
- Crebbp (CREB binding protein)
- Csf3r (colony stimulating factor 3 receptor)
- Cyp19a1 (cytochrome P450, family 19, subfamily a, polypeptide 1)
- Dcc (DCC netrin 1 receptor)
- Diaph1 (diaphanous related formin 1)
- Dpp3 (dipeptidylpeptidase 3)
- Egr1 (early growth response 1)
- Esr2 (estrogen receptor 2 (beta))
- Flt3 (FMS-like tyrosine kinase 3)
- Gnrh1 (gonadotropin releasing hormone 1)
- Htr3a (5-hydroxytryptamine (serotonin) receptor 3A)
- Irf8 (interferon regulatory factor 8)
- Itgb2 (integrin beta 2)
- Jam2 (junction adhesion molecule 2)
- Jam3 (junction adhesion molecule 3)
- Lcn2 (lipocalin 2)
- Lig1 (ligase I, DNA, ATP-dependent)
- Mir146 (microRNA 146)
- Mpzl3 (myelin protein zero-like 3)
- Myb (Myb proto-oncogene, transcription factor)
- Nfkbia (nuclear factor of kappa light polypeptide gene enhancer in B cells inhibitor, alpha)
- Npm1 (nucleophosmin 1)
- Ociad1 (OCIA domain containing 1)
- Prkdc (protein kinase, DNA activated, catalytic polypeptide)
- Rbl1 (RB transcriptional corepressor like 1)
- Relb (Relb proto-oncogene, NFKB subunit)
- Runx1 (runt related transcription factor 1)
- Samd9l (sterile alpha motif domain containing 9-like)
- Sh2b3 (SH2B adaptor protein 3)
- Sharpin (SHANK-associated RH domain interacting protein)
- Sipa1 (signal-induced proliferation associated gene 1)
- Smap1 (small ArfGAP 1)
- Spi1 (Spi-1 proto-oncogene)
- Spp1 (secreted phosphoprotein 1)
- Spta1 (spectrin alpha, erythrocytic 1)
- Tet2 (tet methylcytosine dioxygenase 2)
- Tomm5 (translocase of outer mitochondrial membrane 5)
- Uros (uroporphyrinogen III synthase)
- Zfand2b (zinc finger, AN1 type domain 2B)
